regulation of bone development
Sus scrofa, Gene Ontology annotations

Any process that modulates the frequency, rate or extent of bone development.

Identifier: GO:1903010
Parent terms: is a regulation of multicellular organismal development
Regulates: regulates bone development
Child terms with annotated genes: negative regulation of bone development (2)
Aspect: biological process
Evidence codes: IEA electronic annotation

Genes annotated directly (1):
- TNN (tenascin N): involved in, IEA

Further genes annotated to more specific terms (2):
- BGLAP (bone gamma-carboxyglutamate protein)
- GGCX (gamma-glutamyl carboxylase)
